# LINC00907

Organism: Homo sapiens
Source: Enrichr library lncHUB lncRNA Co-Expression
Set type: genes whose expression correlates most with the named gene across public RNA-seq samples
Resource: https://amp.pharm.mssm.edu/lnchub/

Genes (100):
C8B, FTCD, SLC35G4, ADAMTS13, CDO1, CES5A, HAAO, RGPD2, AKR1D1, C6, HAMP, TDO2, AMDHD1, RIDA, ETFDH, GLYATL1, NADK2, PBLD, CYP4V2, KLKB1, GLTPD2, MST1, ADH1A, SLC25A47, AFM,
HAO2, PLGLB2, LPA, F11, CYP2B6, SLC22A1, TAAR5, IDNK, BMP10, GYS2, CIDEB, UGT2B10, IGFALS, HAO1, MAT1A, ASPG, C8A, TMEM82, APOF, INHBC, SERPINA10, ANGPTL6, CFHR3, CYP2C19, ALDH8A1,
CYP2C8, ADH4, NSUN6, PIPOX, GOLGA6C, MBL2, DPYS, OIT3, GDF2, SPRYD4, F9, CYP4A11, SLC25A20, SAA4, ACOT12, CYP4A22, PANK1, NOP9, DLEC1, SLC22A10, HPX, LCAT, GLS2, TTC36, ACSM5,
RDH16, GPT, SLC38A4, APOA5, ADH6, ADRA1A, CLEC1B, UROC1, PLGLB1, HGFAC, NAT2, C9, GCKR, MIP, STAB2, COLEC10, HP, DDO, DHODH, BCO2, KDM8, ASPDH, SARDH, TMEM220, PROZ
